Organism: Homo sapiens
Source: ChEA3 tissue library, cervix
Content: genes co-expressed with the factor in samples of this tissue

Co-expressed genes (300):
JUND, CEBPB, PRRX2, FOSL2, STK40, INAFM1, MEX3D, SPSB1, VASN, IRF2BP1, KEAP1, SHANK3, LRCH4, CSNK1G2, SECTM1, ELL, TRADD, CYB5R3, OAF, GPX4, LRP3, BICRA, FOXL2, ATOH8, RNH1,
EEIG1, CD81, ZNF703, ALKBH7, GJD3, RAB3IL1, TESK1, HOMER3, C1QTNF1, SCO2, SOX18, IER5L, RAB11B, PIP5K1C, ARHGAP4, ZNF628, STRN4, CDC42EP4, DAPK3, FBRS, NINJ1, NRARP, RARG, SELENOM, MAPKAPK2,
MTSS2, KLF4, ERF, PITX1, UBXN6, PGAP6, ATG4D, PAK4, SCARF2, NECTIN2, RAB11FIP3, RABAC1, HSPB1, WBP2, FAM89B, FOXO6, REXO1, GNA11, CCDC107, MOB2, CBX4, LY6E, TOLLIP, ZBTB4, ZFYVE28,
SCAND1, TAMALIN, RNF126, CLIC3, MAP3K3, TSPAN9, NBL1, BTG2, GPSM1, PXDC1, EVA1B, CIC, CCDC102A, OSR2, ZNF428, SCYL1, TNRC18, SELENOO, CAVIN3, ADAT3, PNPLA2, DEAF1, CARD19, ASCL1, ZBTB17,
TYMP, RAB35, NR2F6, TSR3, PHF1, NR1H2, SBNO2, FGFR3, USF2, SIPA1, TBC1D17, CHPF, CTDP1, SDF4, SNRNP70, IRS2, MAP1S, CITED4, SCAF1, COL9A2, LMNA, ARHGDIA, HCG4P5, TRANK1, DUSP8,
PPP1R18, TRIP6, FAAH, FAM53B, PLEKHM2, RANBP3, RP1-169K13.3, PLPPR2, MIER2, EBF4, TRIM47, CDKN1C, TLX3, SAP25, CXXC5, TWF2, INO80B, KDM6B, EMC6, NICOL1, RP11-80H5.5, SOD3, ATP6V0C, CCDC85B, ADAMTS2,
CDR2L, PDZK1IP1, RELB, SLC25A22, DMRT2, IRS1, FBXW5, POLR2L, ATP6V0D1, MRPL41, ZBTB7B, COL1A1, LRP1, CCDC9, CNFN, FAM171A2, PWWP2B, OAZ1, IGFBP5, SH2B2, TEF, ESPN, TCF3P1, CADM4, CTU1,
CBFA2T3, GNAI2, SMAD7, ZBTB47, HPCAL1, RP11-540D14.8, EVI5L, MRPL23, ADRA2C, INPP5E, PREX1, KCTD2, PLXNB3, TMEM79, TMEM132A, MAP2K7, RHBDF1, GAS2L1, RHOB, XXBAC-BPG246D15.9, MYPOP, WFS1, RNASEK, CDKN1A, STARD3,
BIN1, FAM174C, BORCS6, LOC440461, LYPD3, CDC34, COL18A1, SPRY2, ADAMTSL5, FBRSL1, MRPS34, CREB3L1, DGKQ, MXRA5Y, KLF16, PRR12, RHOG, ZNF579, ARHGAP27, PTGDS, CTXN1, CASKIN2, RTN4R, GRINA, TFEB,
TRABD, BAHCC1, IQSEC2, NHERF1, TMEM259, MCOLN1, MEDAG, VGLL4, DDAH2, VPS37C, FZD2, TSEN34, TECPR1, GOLGA2, PRKD2, RP5-1187M17.10, IRX3, KLHL21, LIMD2, CLPTM1, HIC1, ARHGAP23, CBX7, CLTB, TRIM8,
LIMS2, VCAM1, PGAP3, SLC10A3, ZBTB7A, FZD1, TSPO, SDF2L1, ZNF296, PLPP3, PPP1R12C, TBX3, HOXD4, CNOT12, NKX2-1, MED25, COPE, TOB2, EFNA2, RPL36, DMPK, DRD4, ATXN7L3, ZBTB22, CD7,
GUK1, TBC1D10A, PIM3, TPGS1, PMP22, LSM7, TLE5, ZYX, CACTIN, PALM, MRTFA, TMEM160, MAPK7, NFATC1, SLC38A10, PLCB2, CPTP, CEBPA, SPATC1L, ZNF787, SH3GL1, PER1, PHLDA2, AMH, RTN4RL1

Transcription factor: CEBPD (CCAAT enhancer binding protein delta)
